# CLEC2D

Organism: Homo sapiens
Source: miEAA, NPInter precursor

microRNAs (2):
- hsa-mir-196a-2
- hsa-mir-6766
